Impaired Coordination MP:0001405
Mus musculus, Enrichr library MGI Mammalian Phenotype Level 4 2024

Set type: genes associated with a phenotype
Resource: http://www.informatics.jax.org/

Genes (427):
Myo5a, Clcn3, Apc2, Atxn7, Anp32e, Atp1b2, Cdk5r1, Gdap1, Adamts7, Mdga2, Prrt2, Zscan10, Camk4, Naglu, Enho, Atp2b1, Chd6, Surf1, Psap, Rora, Npc1, Sez6l, Stxbp5l, B4galt2, Gcdh,
Coq8a, Dock3, Hsd17b4, Ntf5, Mapk10, Hprt1, Agtpbp1, Adcy5, P2rx2, Herc2, Cybb, Minar2, Syt4, Sbf2, Nxph3, Taco1, Otog, Nr4a2, Slc9a6, Sez6, Myo15a, Ca8, Fa2h, Astn1, Abl2,
Grn, Cacna1a, Mpz, Ercc6, Calb2, Ttpa, Sun1, Ntsr1, Tpp1, Wasf1, CMAHP, Vcp, Prkcg, Grin2a, Ptprr, Gabra1, Prex2, Matr3, Fxr2, Elavl4, Scyl1, Prkar2b, Sptbn2, Tcap, Mir145a,
Ube4b, Npas3, Nkx2-1, Hnrnph2, Bace1, Opa1, Ccr9, Grm7, Ciz1, Nrdc, Inpp5a, Stim1, Cwh43, Herc1, Cfap276, Rnf103, Barhl2, Tmem106b, Itpr1, Pitx3, Mid1, Neurod2, Hspb8, Grin2b, Aifm1,
Bckdk, Efnb3, Cp, Spg21, Gars1, Zic3, Stub1, Slc25a32, Gbx1, Dtna, Ncoa1, Mbp, Hcn2, Lrrc7, Cacnb4, Srrm3, Il10, Frzb, Tmprss3, Cstb, Lamb1, Susd4, Mtmr14, Sigmar1, Slc6a3,
Slc18a2, Rasd2, Klf9, Ptpn4, Acbd5, Arsa, Camkmt, Adck2, Kcnq1, Ndufs4, Syt2, Vdr, Cadps2, Sod1, Cln3, Mcoln3, En2, Dbnl, Kcna2, Reep1, Tmco1, Mecp2, Acsl6, Ndrg1, Mir592,
Agl, Hipk2, Dscam, Nlgn3, Rps6ka3, Clp1, Gaa, Slc8a3, Cckbr, Elavl3, Ntrk3, Jph3, Pla2g6, Ubr1, Gnao1, Igdcc3, Fev, C9orf72, Reln, Slc25a12, Cldn19, Ppargc1a, Acer3, Ube3a, Trmt1l,
Htr2c, Eif2b5, Nox3, Als2, Atm, Kmt2d, Gria2, Zfp106, Tnf, Hexb, Cplx2, Crebbp, Immt, Klhl1, Vapb, Ss18l1, Pde10a, Gnptab, Pycr2, Egr2, Dnajc5, Sp4, Nkx6-2, Lmna, Itsn1,
Gabrb3, Mbd5, Brinp1, Ankfy1, Trim32, Drg2, Ighmbp2, Arcn1, Trib2, Myt1l, Scn8a, Nrcam, Ctnnb1, Spart, Nf2, Atp2b2, Faf1, Htt, Uchl1, Wdr45, Dync1h1, Dgkg, Fuca1, Gnaq, Abcd1,
Pafah1b1, Abcd2, Gas7, Celsr3, Tor1a, Ndn, Mafg, Arhgap10, THUMPD3-AS1, Kcnj11, Syap1, Sgce, Cacna2d2, Wdr81, Aspa, Lrp2, Ptprz1, Mapt, MORC2, Setx, Wfs1, Epm2a, Kcnma1, Optn, Adgrg1,
Lepr, Pitrm1, Rai1, Tubb4a, Syne1, Gdf15, Slc18a3, Mapk6, Pmp22, Shank3, Arhgap32, Stmn2, Shank2, Cbln1, Glra1, Hmbs, Pole4, Dlg4, Hax1, Prnp, Park7, Pfdn1, Fmr1, Grid2, Grin2c,
Tacr1, Timm23, Trpv1, Stau2, Plp1, Slc12a6, Src, Tmod2, Prx, Spg7, Afg3l2, Chchd10, Vegfa, Cldn11, Grm2, Bdnf, Nes, Cacna1g, Fas, Atp1a2, Ip6k3, Arx, Mag, Cers6, Scn4a,
Btbd9, Atp1a3, Zdhhc17, Chchd2, Pcdh15, Tlr3, Gigyf2, Fign, Snph, Usp14, Bmp7, B3galt2, Rpl27a, Sacs, Clip2, Arid1b, Hspd1, Zfyve26, Lnpep, Alpl, Hfe, Cacna1c, Atxn3, Cntnap1, Nf1,
Snap25, Vipr1, Hsd17b2, Plcb4, Selenop, Cntn6, Rtn4r, Qki, Prkn, Foxp2, Grin3b, Drd1, Kcne1, Vim, Gm2a, Dner, Vps35, Grin1, Ptprg, Tardbp, Nlk, L1cam, Gria3, Aga, Ppt1,
Lrrc4b, Olfm2, Dst, Vps13a, Zfp212, Atg4b, Htra2, Phyhipl, Adamts4, Gtf2ird1, Cend1, Cox6a1, C1ql3, Ppm1l, Akap5, Micu1, Ebf2, Ctnnd2, Slc7a8, Hoxc10, Marveld1, Met, Sstr2, Shank1, Musk,
Fbxo41, Snca, Cdkl5, Washc4, Atxn2, Cpeb4, Klc1, Adam11, Slc17a7, Atp7a, Trak1, Otop1, Pcdh9, Slc6a8, Trim67, Myh10, Dmd, Rgs4, Gpr88, En1, Rhbdf1, Bicd2, Atxn1, Slc26a4, Rab18,
Emd, Ap4b1, Ppp2r5d, Ddc, Rorb, Eef1a2, Cntnap4, Smpd1, Zswim6, Drd2, Slc2a1, Spast, Fig4, Elfn1, Kalrn, Camk2b, Oca2, Csf1r, Ireb2, Gpr37, Fgf14, Wwox, Cacng2, Kif1b, Ccn4,
Mapk8ip2, Jakmip1
